Organism: Homo sapiens
Source: Enrichr library Rummagene signatures
Set type: gene sets mined from supplementary tables of open-access papers
Resource: https://rummagene.com/

Labelled up (18):
- CD47 (CD47 molecule)
- MINK1 (misshapen like kinase 1)
- EPHB2 (EPH receptor B2)
- FN1 (fibronectin 1)
- KIDINS220 (kinase D interacting substrate 220)
- CARMIL1 (capping protein regulator and myosin 1 linker 1)
- SELENON (selenoprotein N)
- DAB2 (DAB adaptor protein 2)
- EPHA2 (EPH receptor A2)
- SREBF2 (sterol regulatory element binding transcription factor 2)
- GNAO1 (G protein subunit alpha o1)
- PLCG1 (phospholipase C gamma 1)
- KDR (kinase insert domain receptor)
- INHBA (inhibin subunit beta A)
- AXL (AXL receptor tyrosine kinase)
- DUSP15 (dual specificity phosphatase 15)
- ENPP1 (ectonucleotide pyrophosphatase/phosphodiesterase 1)
- NR2F2 (nuclear receptor subfamily 2 group F member 2)

Gene set: PMC9538974-JCB 202111137 TableS3.xlsx-AD16 EX527 Up Genes GO BP-Unnamed 50
Study: PMC9538974
